Organism: Homo sapiens
Source: Enrichr library Orphanet Augmented 2021
Set type: genes associated with a disease
Resource: http://www.orphadata.org/

Genes (101):
- ABHD8 (abhydrolase domain containing 8)
- ACAP3 (ArfGAP with coiled-coil, ankyrin repeat and PH domains 3)
- ANAPC2 (anaphase promoting complex subunit 2)
- AP2A1 (adaptor related protein complex 2 subunit alpha 1)
- ARHGAP33 (Rho GTPase activating protein 33)
- ARHGDIA (Rho GDP dissociation inhibitor alpha)
- ATP13A2 (ATPase cation transporting 13A2)
- ATXN7L3 (ataxin 7 like 3)
- AXIN1 (axin 1)
- BAG6 (BAG cochaperone 6)
- BAP1 (BRCA1 associated deubiquitinase 1)
- BTBD2 (BTB domain containing 2)
- CACTIN (cactin, spliceosome C complex subunit)
- CCDC106 (coiled-coil domain containing 106)
- CIC (capicua transcriptional repressor)
- CLCN7 (Cl-/H+ antiporter 7)
- CPSF1 (cleavage and polyadenylation specific factor 1)
- CPTP (ceramide-1-phosphate transfer protein)
- CSNK1G2 (casein kinase 1 gamma 2)
- CTBP1 (C-terminal binding protein 1)
- DCAF15 (DDB1 and CUL4 associated factor 15)
- DVL1 (dishevelled segment polarity protein 1)
- EDC4 (enhancer of mRNA decapping 4)
- EVI5L (ecotropic viral integration site 5 like)
- FAAP100 (FA core complex associated protein 100)
- FBXL19 (F-box and leucine rich repeat protein 19)
- FBXW5 (F-box and WD repeat domain containing 5)
- FKBP8 (FKBP prolyl isomerase 8)
- FRS3 (fibroblast growth factor receptor substrate 3)
- FZR1 (fizzy and cell division cycle 20 related 1)
- GIT1 (GIT ArfGAP 1)
- GLI4 (GLI family zinc finger 4)
- GNB2 (G protein subunit beta 2)
- GPR137 (G protein-coupled receptor 137)
- H1-10 (H1.10 linker histone)
- HDAC10 (histone deacetylase 10)
- HSF1 (heat shock transcription factor 1)
- INTS1 (integrator complex subunit 1)
- IP6K1 (inositol hexakisphosphate kinase 1)
- IRF2BP1 (interferon regulatory factor 2 binding protein 1)
- KATNB1 (katanin regulatory subunit B1)
- KLF16 (KLF transcription factor 16)
- KLHDC3 (kelch domain containing 3)
- KLHL17 (kelch like family member 17)
- LMF2 (lipase maturation factor 2)
- MAP1S (microtubule associated protein 1S)
- MAP2K2 (mitogen-activated protein kinase kinase 2)
- MAP3K10 (mitogen-activated protein kinase kinase kinase 10)
- MAP7D1 (MAP7 domain containing 1)
- MAZ (MYC associated zinc finger protein)
- MBD3 (methyl-CpG binding domain protein 3)
- MED16 (mediator complex subunit 16)
- MED24 (mediator complex subunit 24)
- MIGA2 (mitoguardin 2)
- MLLT1 (MLLT1 super elongation complex subunit)
- NCAPH2 (non-SMC condensin II complex subunit H2)
- NDOR1 (NADPH dependent diflavin oxidoreductase 1)
- NELFB (negative elongation factor complex member B)
- NEURL4 (neuralized E3 ubiquitin protein ligase 4)
- PIGQ (phosphatidylinositol glycan anchor biosynthesis class Q)
- PKN1 (protein kinase N1)
- PLEKHM2 (pleckstrin homology and RUN domain containing M2)
- PNPLA6 (patatin like domain 6, lysophospholipase)
- POLRMT (RNA polymerase mitochondrial)
- PPP1R12C (protein phosphatase 1 regulatory subunit 12C)
- PPP1R9B (protein phosphatase 1 regulatory subunit 9B)
- PPP6R1 (protein phosphatase 6 regulatory subunit 1)
- PRKCSH (PRKCSH beta subunit of glucosidase II)
- PRRC2A (proline rich coiled-coil 2A)
- PTOV1 (PTOV1 extended AT-hook containing adaptor protein)
- PTPA (protein phosphatase 2 phosphatase activator)
- REXO1 (RNA exonuclease 1 homolog)
- RFNG (RFNG O-fucosylpeptide 3-beta-N-acetylglucosaminyltransferase)
- RHOT2 (ras homolog family member T2)
- SBF1 (SET binding factor 1)
- SCAF1 (SR-related CTD associated factor 1)
- SCRIB (scribble planar cell polarity protein)
- SELENOO (selenoprotein O)
- SF3A2 (splicing factor 3a subunit 2)
- SGTA (small glutamine rich tetratricopeptide repeat co-chaperone alpha)
- STRN4 (striatin 4)
- SYMPK (symplekin scaffold protein)
- TAB1 (TGF-beta activated kinase 1 (MAP3K7) binding protein 1)
- TBC1D10B (TBC1 domain family member 10B)
- TEKTIP1 (tektin bundle interacting protein 1)
- TELO2 (telomere maintenance 2)
- TMEM259 (transmembrane protein 259)
- TMUB1 (transmembrane and ubiquitin like domain containing 1)
- TRAF7 (TNF receptor associated factor 7)
- TRIM28 (tripartite motif containing 28)
- TSC22D4 (TSC22 domain family member 4)
- U2AF2 (U2 small nuclear RNA auxiliary factor 2)
- UBALD1 (UBA like domain containing 1)
- UPF1 (UPF1 RNA helicase and ATPase)
- USF2 (upstream transcription factor 2, c-fos interacting)
- USP19 (ubiquitin specific peptidase 19)
- XAB2 (XPA binding protein 2)
- ZNF598 (zinc finger protein 598, E3 ubiquitin ligase)
- ZNF628 (zinc finger protein 628)
- ZNF653 (zinc finger protein 653)
- ZNF865 (zinc finger protein 865)

Set: BAP1-related tumor predisposition syndrome ORPHA:289539
